Organism: Homo sapiens
Source: Harmonizome dataset Reactome Pathways 2024
Set type: pathway
Association: protein-pathway associations from curated pathways
Measurement: association by literature curation

Genes (20):
- GNGT1 (G protein subunit gamma transducin 1)
- GNB5 (G protein subunit beta 5)
- GNG10 (G protein subunit gamma 10)
- CDC42 (cell division cycle 42)
- GNB1 (G protein subunit beta 1)
- GNG13 (G protein subunit gamma 13)
- ARHGEF6 (Rac/Cdc42 guanine nucleotide exchange factor 6)
- GNG12 (G protein subunit gamma 12)
- GNG3 (G protein subunit gamma 3)
- GNG11 (G protein subunit gamma 11)
- GNG4 (G protein subunit gamma 4)
- GNG2 (G protein subunit gamma 2)
- PAK1 (p21 (RAC1) activated kinase 1)
- GNB3 (G protein subunit beta 3)
- GNB2 (G protein subunit beta 2)
- GNGT2 (G protein subunit gamma transducin 2)
- GNG8 (G protein subunit gamma 8)
- GNG5 (G protein subunit gamma 5)
- GNB4 (G protein subunit beta 4)
- GNG7 (G protein subunit gamma 7)

Gene set: G beta:gamma signalling through CDC42
Link: https://reactome.org/PathwayBrowser/#/R-HSA-8964616
